Organism: Rattus norvegicus
Source: Alliance of Genome Resources disease annotations
Evidence codes: IEA electronic annotation

Associated genes (3):
- Igfbp7 (insulin-like growth factor binding protein 7): implicated via orthology, IEA based on IGFBP7 (Hsa)
- Mgp (matrix Gla protein): implicated via orthology, IEA based on MGP (Hsa)
- Sos1 (SOS Ras/Rac guanine nucleotide exchange factor 1): implicated via orthology, IEA based on SOS1 (Hsa)

Further genes annotated to more specific terms (31):
- Jag1 (jagged canonical Notch ligand 1)
- Gata5 (GATA binding protein 5)
- Cfc1 (cryptic, EGF-CFC family member 1)
- Tbx1 (T-box transcription factor 1)
- Gja1 (gap junction protein, alpha 1)
- Bmp10 (bone morphogenetic protein 10)
- Fgf8 (fibroblast growth factor 8)
- Raf1 (Raf-1 proto-oncogene, serine/threonine kinase)
- Cited2 (Cbp/p300 interacting transactivator with ED-rich tail 2)
- Phc1 (polyhomeotic homolog 1)
- Flt4 (Fms related receptor tyrosine kinase 4)
- Mks1 (MKS transition zone complex subunit 1)
- Mthfd1 (methylenetetrahydrofolate dehydrogenase, cyclohydrolase and formyltetrahydrofolate synthetase 1)
- Ntf3 (neurotrophin 3)
- Kras (KRAS proto-oncogene, GTPase)
- Popdc1 (popeye domain cAMP effector 1)
- Nkx2-5 (NK2 homeobox 5)
- Invs (inversin)
- Gata4 (GATA binding protein 4)
- Gja5 (gap junction protein, alpha 5)
- Tbx20 (T-box transcription factor 20)
- Nf1 (neurofibromin 1)
- Braf (B-Raf proto-oncogene, serine/threonine kinase)
- Nrp1 (neuropilin 1)
- Hey2 (hes-related family bHLH transcription factor with YRPW motif 2)
- Dnah5 (dynein, axonemal, heavy chain 5)
- Gata6 (GATA binding protein 6)
- Hira (histone cell cycle regulator)
- Ptpn11 (protein tyrosine phosphatase, non-receptor type 11)
- Zfpm2 (zinc finger protein, multitype 2)
- Mthfr (methylenetetrahydrofolate reductase)

Disease: pulmonary valve stenosis
The pathologic narrowing of the orifice of the PULMONARY VALVE. This lesion restricts blood outflow from the RIGHT VENTRICLE to the PULMONARY ARTERY. When the trileaflet valve is fused into an imperforate membrane, the blockage is complete.
Identifier: DOID:6420
Synonyms: Pulmonary Stenose; pulmonary stenoses; Pulmonary Stenosis; Pulmonary Valve Stenoses; Pulmonic Stenoses; pulmonic stenosis
Parent terms: is a pulmonary valve disease; is a Ventricular Outflow Obstruction
Child terms with annotated genes: Watson syndrome (1); Noonan syndrome with multiple lentigines (4); tetralogy of Fallot (27)
